Organism: Homo sapiens
Source: Probes & Drugs

Targets (4):
- LMNA (lamin A/C): biochemical pActivity 4.95
- RORC (RAR related orphan receptor C): biochemical pActivity 6.65
- POLB (DNA polymerase beta): biochemical pActivity 4.05
- AMPC: biochemical pActivity 6.05

Compound: PD233317
